Organism: Rattus norvegicus
Source: Rat Genome Database disease ontology annotations
Evidence codes: IEP expression pattern; ISO sequence orthology

Genes annotated directly (4):
- Bax (BCL2 associated X, apoptosis regulator): IEP PMID:24812878
- Il27 (interleukin 27): ISO PMID:22981537 | susceptibility, ISO PMID:31548322
- Nfkbia (NFKB inhibitor alpha): exacerbates, ISO PMID:12626571
- Ucp2 (uncoupling protein 2): susceptibility, ISO PMID:11101840

Further genes annotated to more specific terms (21):
Ido1, Nr4a2, Sting1, Ccr2, Il17a, Mir146a, RT1-Ba, Il21, Anxa1, Ccl5, Il6, Ldlr, Il10, Hspd1, Il23a, Nod2, Il2rb, Nfkb1, Rorc, Foxp3, Cd209d

Disease: toxoplasmosis
A coccidiosis that has material basis in protozoan Toxoplasma gondii. The parasite effects most genera of warm-blooded animals, including humans, but the primary host is the felid (cat) family. Animals are infected by eating infected meat, by ingestion of feces of a cat that has itself recently been infected, or transmission_by mother to fetus. The symptoms include bilateral, nontender cervical or axillary lymphadenopathy, fever, malaise, myalgia, hepatosplenomegaly, anemia and leukopenia.
Identifier: DOID:9965
Synonyms: disseminated toxoplasmosis; Toxoplasma gondii infection; Toxoplasma gondii infections; toxoplasmoses
Parent terms: is a coccidiosis
Child terms with annotated genes: congenital toxoplasmosis (1); Cerebral Toxoplasmosis (1); Ocular Toxoplasmosis (5); Animal Toxoplasmosis (16)
